Organism: Danio rerio
Source: FishEnrichr library GO Biological Process GeneRIF Predicted zscore
Set type: genes predicted for the term from their co-expression with genes already linked to it

Genes (97):
- adgrg6 (adhesion G protein-coupled receptor G6)
- ahctf1 (AT-hook containing transcription factor 1)
- ajuba (ajuba LIM protein)
- and1 (actinodin1)
- and2 (actinodin2)
- anln (anillin, actin binding protein)
- aspm (assembly factor for spindle microtubules)
- asz1 (ankyrin repeat, SAM and basic leucine zipper domain containing 1)
- aurka (aurora kinase A)
- axin1 (axin 1)
- bmb (brambleberry)
- bmp15 (bone morphogenetic protein 15)
- brca2 (BRCA2 DNA repair associated)
- ca15b (carbonic anhydrase 15b)
- caprin2 (caprin family member 2)
- ccnb1 (cyclin B1)
- ccnb2 (cyclin B2)
- ccne1 (cyclin E1)
- cdh1 (cadherin 1, type 1, E-cadherin (epithelial))
- cdt1 (chromatin licensing and DNA replication factor 1)
- chd8 (chromodomain helicase DNA binding protein 8)
- cnp (2',3'-cyclic nucleotide 3' phosphodiesterase)
- col12a1a (collagen, type XII, alpha 1a)
- col12a1b (collagen, type XII, alpha 1b)
- col1a1a (collagen, type I, alpha 1a)
- crabp2a (cellular retinoic acid binding protein 2, a)
- creb3l2 (cAMP responsive element binding protein 3 like 2)
- ctcf (CCCTC-binding factor (zinc finger protein))
- ctnna1 (catenin alpha 1)
- ctsba (cathepsin Ba)
- cyp11a1.1 (cytochrome P450 family 11 subfamily A member 1, tandem duplicate 1)
- disp1 (dispatched RND transporter family member 1)
- dnmt1 (DNA methyltransferase 1)
- dtl (denticleless E3 ubiquitin protein ligase adapter)
- epcam (epithelial cell adhesion molecule)
- esco2 (establishment of sister chromatid cohesion N-acetyltransferase 2)
- fbln1 (fibulin 1)
- fgfr1a (fibroblast growth factor receptor 1a)
- frem2a (FRAS1 related extracellular matrix 2a)
- gdf3 (growth differentiation factor 3)
- gspt1l (G1 to S phase transition 1, like)
- hcfc1a (host cell factor C1a)
- hells (helicase, lymphoid specific)
- hmcn2 (hemicentin 2)
- hmmr (hyaluronan mediated motility receptor)
- ippk (inositol-pentakisphosphate 2-kinase)
- irag2 (inositol 1,4,5-triphosphate receptor associated 2)
- itga8 (integrin subunit alpha 8)
- itpr3 (inositol 1,4,5-trisphosphate receptor, type 3)
- jmjd6 (jumonji domain containing 6, arginine demethylase and lysine hydroxylase)
- kif11 (kinesin family member 11)
- llgl1 (LLGL scribble cell polarity complex component 1)
- lmo7b (LIM domain 7b)
- lnx2b (ligand of numb-protein X 2b)
- micall2a (mical-like 2a)
- micall2b (mical-like 2b)
- mid1ip1l (MID1 interacting protein 1, like)
- mmp11a (matrix metallopeptidase 11a)
- myh9a (myosin, heavy chain 9a, non-muscle)
- mylipa (myosin regulatory light chain interacting protein a)
- nanog (nanog homeobox)
- ncapd2 (non-SMC condensin I complex, subunit D2)
- ncaph (non-SMC condensin I complex, subunit H)
- ndel1b (nudE neurodevelopment protein 1-like 1b)
- ninl (ninein-like)
- pak4 (p21 protein (Cdc42/Rac)-activated kinase 4)
- pard6gb (par-6 family cell polarity regulator gamma b)
- pitpnaa (phosphatidylinositol transfer protein, alpha a)
- plk1 (polo-like kinase 1 (Drosophila))
- plxnb2a.1 (plexin b2a, tandem duplicate 1)
- prdm5 (PR domain containing 5)
- prmt6 (protein arginine methyltransferase 6)
- rab8a (RAB8A, member RAS oncogene family)
- rac1a (Rac family small GTPase 1a)
- racgap1 (Rac GTPase activating protein 1)
- rarab (retinoic acid receptor, alpha b)
- rbpja (recombination signal binding protein for immunoglobulin kappa J region a)
- rock2a (rho-associated, coiled-coil containing protein kinase 2a)
- ror2 (receptor tyrosine kinase-like orphan receptor 2)
- sass6 (SAS-6 centriolar assembly protein)
- septin9a (septin 9a)
- slc16a3b (solute carrier family 16 member 3b)
- slc25a25a (solute carrier family 25 member 25a)
- sox11b (SRY-box transcription factor 11b)
- sox19b (SRY-box transcription factor 19b)
- thbs4b (thrombospondin 4b)
- tjp3 (tight junction protein 3)
- tmprss4a (transmembrane serine protease 4a)
- tnpo2a (transportin 2a)
- top2a (DNA topoisomerase II alpha)
- tor1 (torsin family 1)
- ttk (ttk protein kinase)
- twist3 (twist3)
- uhrf1 (ubiquitin-like with PHD and ring finger domains 1)
- vap (vascular associated protein)
- vwa2 (von Willebrand factor A domain containing 2)
- znf574 (zinc finger protein 574)

Set: specification of animal organ position (GO:0010159)
